# decreased angiotensin II level

Organism: Mus musculus
Source: Mouse Genome Informatics, Mammalian Phenotype annotations of single-gene genotypes

reduced concentration of angiotensin II, a vasoactive octapeptide produced by the action of angiotensin-converting enzyme on angiotensin I; it acts directly on vascular smooth muscle as a potent vasoconstrictor, affects cardiac contractility and heart rate through its action on the sympathetic nervous system, and alters renal sodium and water absorption through its ability to stimulate the zona glomerulosa cells of the adrenal cortex to synthesize and secrete aldosterone

Genes whose perturbation gives this phenotype (1):
- Ace (angiotensin I converting enzyme): Ace<tm1Unc>/Ace<tm1Unc> PMID:16001071

Further genes annotated to more specific terms (3):
Acvrl1, Agtr1a, Ren1

Identifier: MP:0031228
Synonyms: reduced angiotensin II level
Parent terms: is a decreased hormone level; is a abnormal angiotensin II level
Child terms with annotated genes: decreased circulating angiotensin II level (4)
